# BIOCARTA_INTRINSIC_PATHWAY

Organism: Homo sapiens
Source: MSigDB 2026.2.Hs, BioCarta pathways

Intrinsic Prothrombin Activation Pathway. Blood coagulation or clotting takes place in 3 essential phases. The first phase is the activation of a prothrombin activator complex. The second phase is the activation of prothrombin. The third stage is clot formation as a result of fibrinogen cleavage by activated thrombin. The prothrombin activation complex is formed by two pathways each of which results in a different form of the prothrombin activator. The intrinsic mechanism of prothrombin activator formation begins with trauma to the blood or exposure of blood to collagen in a traumatized vessel wall. This usually also results in damage to fragile platelets. The formation of a clot by this mechanism usually takes 1 to 6 minutes. This cascade begins with the activation of factor XII and the release of platelet factor 3 (PF3) from damaged platelets. Activated factor XII cleaves and actives factor XI and prekallikrein (PK). Factor XII is also activated by activated prekallikrein (aPK) in an internal amplification loop. Calcium (Ca++) is required for the initial three steps. The prothrombin activator in the intrinsic pathway is very similar to the activator in the extrinsic pathway. Antithrombin III inhibits the activity of thrombin and also two of the steps in the formation of the activator. Protein C is activated by thrombin and with the Protein S cofactor provides a strong negative feedback in this phase of clot formation. When blood is collected, the intrinsic pathway is activated by contact with the collection devices causing damage to the platelets and activation of factor XII. Antithrombin III is a hundred to a thousand times more effective when bound by heparin. Use of nonwettable surface materials can increase the clot formation time to over an hour. Disease Significance: Most of the clotting factors are formed in the liver. Diseases of the liver or damage to the liver can depress the levels of these factors in the blood resulting in excessive bleeding. Vitamin K deficiency can also result in a similar condition since Vitamin K is essential for the formation of factor VII, IX, X and prothrombin. Vitamin K is synthesized in the intestinal tract by bacteria.

Members (23):
COL4A1 COL4A2 COL4A3 COL4A4 COL4A5 COL4A6 F10 F11 F12 F2 F2R F5 F8 F9 FGA FGB FGG KLKB1 KNG1 PROC PROS1 SERPINC1 SERPING1
